Organism: Mus musculus
Source: Gene Ontology annotations
Aspect: biological process
Evidence codes: IEA electronic annotation; ISO sequence orthology; ISS sequence or structural similarity

Genes annotated directly (3):
- Lmna (lamin A): involved in, ISS; IEA; ISO
- Xrcc4 (X-ray repair complementing 4): involved in, ISO
- Iffo1 (intermediate filament family orphan 1): involved in, ISS; ISO

GO term: DNA double-strand break attachment to nuclear envelope
A process in which the DNA double-strand breaks are attached to the inner surface of the nuclear envelope proximal to the spindle pole body, or iMTOCs.
Identifier: GO:1990683
Parent terms: is a chromosome attachment to the nuclear envelope
